microRNA set: cerebellar Purkinje cell layer structural organization (GO:0021693)
Species: Homo sapiens
Database: miEAA, GO Annotations indirect mature

microRNAs (18):
hsa-miR-1277-5p hsa-miR-130b-3p hsa-miR-155-5p hsa-miR-16-5p hsa-miR-186-5p hsa-miR-192-5p hsa-miR-1976 hsa-miR-2116-5p hsa-miR-215-5p hsa-miR-22-5p hsa-miR-3133 hsa-miR-335-5p hsa-miR-34a-5p hsa-miR-4255 hsa-miR-4523 hsa-miR-4677-5p hsa-miR-615-3p hsa-miR-6513-3p
